Organism: Saccharomyces cerevisiae S288C
Source: Alliance of Genome Resources disease annotations
Evidence codes: IEA electronic annotation; ISS sequence or structural similarity

Associated genes (5):
- SEC53 (phosphomannomutase SEC53): implicated via orthology, IEA based on PMM2 (Hsa)
- GDB1 (bifunctional 4-alpha-glucanotransferase/amylo-alpha-1,6-glucosidase): implicated via orthology, IEA based on agl-1 (Cel)
- ALG3 (dolichyl-P-Man:Man(5)GlcNAc(2)-PP-dolichol alpha-1,3-mannosyltransferase): implicated, ISS based on ALG3 (Hsa) PMID:10581255
- ALG1 (chitobiosyldiphosphodolichol beta-1,4 mannosyltransferase): implicated, ISS based on ALG1 (Hsa) PMID:24157261
- NUS1 (ditrans,polycis-polyprenyl diphosphate synthase): implicated, ISS based on NUS1 (Hsa) PMID:25066056

Further genes annotated to more specific terms (35):
VMA22 PGM1 ALG8 SED5 STT3 PMI40 COG4 URA2 OST3 COG3 COG8 GET4 ALG5 ALG2 ALG7 DPM1 VPH2 WBP1 COG6 ALG13 OST6 DFG10 COG5 GDT1 ALG6
SEC59 ENV9 CWH41 ALG9 ALG11 PGM2 RFT1 ALG12 KRE5 ERS1

Disease: congenital disorder of glycosylation
A carbohydrate metabolic disorder that involves deficient or defective glycosylation of a variety of tissue proteins and/or lipids.
Identifier: DOID:5212
Synonyms: carbohydrate-deficient glycoprotein syndrome; carbohydrate-deficient glycoprotein syndromes; congenital disorders of glycosylation
Parent terms: is a physical disorder; is a carbohydrate metabolic disorder
Child terms with annotated genes: congenital disorder of glycosylation type I (25); congenital disorder of glycosylation type II (13); developmental and epileptic encephalopathy 50 (1)
